Gene set: dipeptidyl-peptidase activity (GO:0008239)
Species: Drosophila melanogaster
Database: FlyEnrichr library GO Molecular Function 2018
Set type: genes annotated to a Gene Ontology molecular function

Genes (16):
Acer, Ance, Ance-2, Ance-3, Ance-4, CG11034, CG11626, CG18493, CG2493, CG3734, CG3739, CG9953, Dip-B, Dip-C, DppIII, ome
